PRDM13 (PR/SET domain 13)
Homo sapiens, ChEA3 tissue library, retina

Content: genes co-expressed with the factor in samples of this tissue

Co-expressed genes (300):
ADGRL3 ZNF704 ZEB2 MEIS1 RORB HES5 SLCO5A1 CSRNP3 ARHGEF26 MAGI1 ADGRB3 ILDR2 TRDMT1 THSD7A NEUROG2 FAM184B KALRN LGR4 PHIP ZNF385D CHD7 DENND11 PLXNC1 FAT3 TTC23L
ADGRL2 TET1 RGS22 ZBTB10 TTC21B FBXW7 EPHB2 TRIM13 SRGAP3 CLVS1 MYB ZNF292 FRYL ZNF608 SORCS1 LRRTM3 NWD2 SSBP2 ADGRA1 PTPRG STOX2 NBEA PTF1A NRARP PURG
UBR5 ANKRD20A2P PTPRQ RFX3 P2RY12 EPHA5 PCM1 DLL1 LHX9 NR2E1 MVB12B ASCL1 PLPPR1 MAB21L1 EEPD1 GLI3 CUX2 PTPRD SCN3A FOXP2 FZD5 GRIA4 GRIP1 KCNMB4 WDFY3
JAKMIP2 CPSF6 HMX1 ZNF454 PCDHB12 TMTC2 PROKR1 BAZ2B PAX6 ARHGAP21 NOTCH1 COL2A1 TRIM71 CREB1 TRIM24 PCDHB3 PTPRO LFNG GTF2IRD2B MED13L TFDP2 RBM12B DPY19L2 STAG1 PRRT4
FEZF2 SORCS2 RP11-183E9.2 HECTD2 LRRN3 RP11-524C21.1 SOX2 ZNF662 LRP6 STON2 CRB1 ZFP62 USP47 PCDHB19P HDAC4 PGBD4P3 STAG3 BTNL2 ZNF354C CTD-2517O10.5 BHLHE22 P2RY1 RGS12 CTD-2195M15.1 PLXNA2
ST13P20 MEGF10 ZNF248 N4BP2 PGAP1 ZNF596 ANKRD36 CRACD ZNF300P1 ZNF250 LY6H ZC3H12C CCDC88A IGSF9B RIPOR2 NCAM1 MIR1915HG MYO16 RP11-203L2.3 RP4-730K3.3 PCDH8 CENPC PTPRZ1 TEKT2 RP11-98H4.4
RP11-195B21.3 AIF1L MAPK8 RP11-768G7.1 DST SENP7 PAN3 RNF144A RP11-598O12.1 RPL17P19 MED28P8 RPL7L1P8 GXYLT1P3 ACVR2B NKTR MOB3B TOP2B MARCKS SOX4 CNTRL GLYATL1P2 HDAC9 ZFHX4 PHF20L1 ACVR2A
ZBTB37 EPC2 CXXC4 TNKS H4C6 ZNF84 NSD1 CREBZF RP11-488L18.6 SEMA6A AKT3 RP11-3B12.4 CAMK4 PHF14 SPINK7 ANKRD36C HGFAC DAPK1 RP3-403A15.5 FUT9 RP11-342L8.2 NAT8 KLF12 ANKRD26P4 POU3F2
ATF7IP RP11-248C1.3 STON1 EIF4EP3 DCLK2 CEP41 MMP16 PCDHB18P BACH2 PHTF1 ANGPTL1 MRPS21P3 KMT5B RIMS3 RP11-488L18.3 KIDINS220 SNX18P4 PPIEL THAP12P2 CDH12P2 NRCAM NSD3 ZSCAN23 AMER2 CASTOR3P
ST18 CR848007.2 ZXDC HMGB1P41 SNCAIP SLC4A8 DCAF16 MTERF2 TENM4 COL6A6 RP11-131K17.1 PGAM1P9 NPY1R SAMTOR RP3-465N24.5 TUT4 ERV3-1 DTX4 INSYN2A FAM110B ARHGEF19 C2CD5 NAA16 RP11-112L18.1 NRXN1
ZNF644 REPS1 MAEL LCORL SIX6 LRRTM2 RPL12P30 TPTE2P1 PVRIG ZNF638 FAM13C GRIK2 CNOT2 PDS5B CLASP2 ZNF117 CTC-563A5.4 RP11-87N24.1 DMTF1 ZHX2 SALL4P7 TAFA2 IFNK GJE1 RP11-142C4.4
PCMTD1 B3GALT2 HECTD4 AC073109.2 HEYL TDRD6 RPL21P32 ENKUR RP11-759A9.2 STON1-GTF2A1L WDR33 TMTC4 REV1 RP5-837I24.1 ZKSCAN7 SEMA5A RP11-408A13.2 AP000889.1 CTD-2119L1.1 UNGP3 VENTXP7 ZNF660 CNTLN POU2F1 MON2
